Organism: Homo sapiens
Source: DoRothEA, low-confidence levels D and E
Confidence scale: A (highest, curated) to E (lowest, predicted from motifs or co-expression)

Confidence E, positive mode of regulation (62):
ADNP, ATXN7L3B, CDK13, CENPBD1P, COA7, DHX33, FANCF, GTF3C4, LCMT2, LINS1, MAP10, MARS2, MRM2, MTERF1, PGBD4, POLR1B, QTRT2, RANBP6, RPL7L1, SMG8, STARD7, TBP, TRMT5, TWNK, UTP25,
XPO4, ZBED4, ZBTB39, ZFP3, ZIK1, ZNF101, ZNF134, ZNF154, ZNF200, ZNF211, ZNF256, ZNF264, ZNF268, ZNF304, ZNF317, ZNF329, ZNF35, ZNF37A, ZNF417, ZNF418, ZNF432, ZNF440, ZNF45, ZNF543, ZNF544,
ZNF549, ZNF557, ZNF562, ZNF587B, ZNF614, ZNF671, ZNF749, ZNF772, ZNF776, ZNF814, ZSCAN25, ZSCAN32

Transcription factor: ZNF551 (zinc finger protein 551)
